Disease: ovarian dysgenesis 2
Species: Homo sapiens
Database: GenCC gene-disease validity submissions
Identifier: MONDO:0010349

Genes (1):
- BMP15 (bone morphogenetic protein 15): moderate (autosomal dominant, Ambry Genetics); moderate (x-linked, Ambry Genetics); strong (x-linked, Labcorp Genetics (formerly Invitae)) PMID:11376106 PMID:16508750
